Organism: Danio rerio
Source: FishEnrichr library Phenotype GeneRIF Predicted zscore
Set type: genes predicted for the term from their co-expression with genes already linked to it

Genes (86):
actc2, ahctf1, ajuba, aspm, aurka, aurkb, avpr1aa, bmb, bmp10, bmp15, brca2, buc, ca15b, caprin2, cdh2, cmlc1, ctnna1, cyp11a1.1, dnmt1, dtnba, epcam, erbb3a, fgf3, flii, flncb,
gapdh, gas6, gata4, gata5, gna12a, gpib, hells, hspb11, hspb7, irf6, itga5, jam3b, jmjd6, kcnh6a, kif11, lgals2a, lnx2b, lrrc39, mcamb, mef2ca, mid1ip1l, msrb3, mustn1b, myh10, mylipa,
mylk3, myo18ab, ncapd2, nkx2-5, nppa, nppb, nus1, pak4, pard6gb, plekha7a, plk1, plxnb2a.1, ppp2r3a, racgap1, rbm24a, rbpja, rnf207b, rock2a, sass6, slc25a25a, smyd1b, sox10, sox19b, sox9a, tbx20,
tbx5a, tgfb2, tnnt2a, tnpo2a, tnr, top2a, trim63a, trpv4, unc45b, zeb1b, zeb2a

Gene list: ventricular epicardium
